Organism: Homo sapiens
Source: Probes & Drugs

Targets (12):
- DRD2 (dopamine receptor D2): biochemical pActivity 5.6
- CHRM5 (cholinergic receptor muscarinic 5): biochemical pActivity 7.41
- CHRM2 (cholinergic receptor muscarinic 2): biochemical pActivity 7.41
- HTR2A (5-hydroxytryptamine receptor 2A): biochemical pActivity 7.41
- HTR3B (5-hydroxytryptamine receptor 3B): biochemical pActivity 7.4
- CHRM3 (cholinergic receptor muscarinic 3): biochemical pActivity 7.41
- HTR2C (5-hydroxytryptamine receptor 2C): biochemical pActivity 7.08
- HTR3A (5-hydroxytryptamine receptor 3A): biochemical pActivity 7.4
- CHRM4 (cholinergic receptor muscarinic 4): biochemical pActivity 7.41
- DRD1 (dopamine receptor D1): biochemical pActivity 6.05
- CHRM1 (cholinergic receptor muscarinic 1): biochemical pActivity 7.41
- DRD4 (dopamine receptor D4): biochemical pActivity 6.38

Compound: Deschloroclozapine
